Organism: Mus musculus
Source: Gene Ontology annotations
Aspect: biological process
Evidence codes: IDA direct assay; IEA electronic annotation; IMP mutant phenotype; ISO sequence orthology

Genes annotated directly (3):
- Mapk13 (mitogen-activated protein kinase 13): involved in, IEA; ISO
- Jun (Jun proto-oncogene, AP-1 transcription factor subunit): involved in, IDA PMID:19584270
- Atf2 (activating transcription factor 2): involved in, IMP (part of apoptotic process) PMID:17189429; IDA PMID:19584270; IMP PMID:19584270

GO term: cellular response to anisomycin
Any process that results in a change in state or activity of a cell (in terms of movement, secretion, enzyme production, gene expression, etc.) as a result of an anisomycin stimulus.
Identifier: GO:0072740
Parent terms: is a response to anisomycin
